# DOPA-responsive dystonia

Organism: Mus musculus
Source: Alliance of Genome Resources disease annotations
Evidence codes: IEA electronic annotation

A dystonia characterized by generalized dystonia, diurnal fluctuation of symptoms, and a dramatic therapeutic response to L-dopa that has material basis in heterozygous mutation in the GCH1 gene on chromosome 14q13.

Associated genes (1):
- Gch1 (GTP cyclohydrolase 1): implicated via orthology, IEA based on GCH1 (Hsa)

Identifier: DOID:0090043
Synonyms: autosomal dominant Segawa syndrome; DOPA-responsive dystonia, autosomal dominant; DOPA-responsive dystonia with or without hyperphenylalaninemia; DRD; dystonia 5; dystonia 5, Dopa-responsive type
Parent terms: is a autosomal dominant disease; is a autosomal recessive disease; is a dystonia
